# stomatitis

Organism: Homo sapiens
Source: Alliance of Genome Resources disease annotations
Evidence codes: IEA electronic annotation; IEP expression pattern

A mouth disease that is characterized by inflammation of the mouth and lips.

Associated genes (2):
- CYB5A (cytochrome b5 type A): marker, IEP PMID:10406239
- CAT (catalase): marker via orthology, IEA based on Cat (Rno)

Further genes annotated to more specific terms (12):
HLA-B, IL10, GSTM1, HLA-DQB1, NFKBIZ, TNF, TGFB1, MTHFR, HLA-A, HFE, HSPD1, CLU

Identifier: DOID:9637
Synonyms: Oral Mucositides; Oral Mucositis; Oromucositides; Oromucositis; Stomatitides
Parent terms: is a mouth disease; is a lip disease
Child terms with annotated genes: Stevens-Johnson syndrome (7); aphthous stomatitis (5)
